GO term: minus-end-directed organelle transport along microtubule
Species: Macaca mulatta
Database: Gene Ontology annotations
Description: The directed movement of an organelle towards the minus end of a microtubule, mediated by motor proteins. This process begins with the attachment of an organelle to a microtubule, and ends when the organelle reaches its final destination.
Identifier: GO:0072385
Synonyms: microtubule minus-end-directed organelle localization
Parent terms: is a organelle transport along microtubule
Aspect: biological process
Evidence codes: IEA electronic annotation

Genes annotated directly (2):
- BICD1 (BICD cargo adaptor 1): involved in, IEA
- BICD2 (BICD cargo adaptor 2): involved in, IEA
